Organism: Drosophila melanogaster
Source: FlyEnrichr library GO Biological Process 2018
Set type: genes annotated to a Gene Ontology biological process

Genes (11):
Aplip1 Arp1 DCTN1-p150 Dhc64C fh Khc Marf milt Miro PolG1 PolG2

Gene list: axonal transport of mitochondrion (GO:0019896)
